Gene list: HP_EURYBLEPHARON
Species: Homo sapiens
Database: MSigDB 2026.2.Hs, Human Phenotype Ontology
Description: Euryblepharon. Euryblepharon is a congenital eyelid anomaly characterized by horizontal enlargement of the palpebral fissure. The eyelid is shortened vertically compared with the horizontal dimension, with associated lateral canthal malpositioning and lateral ectropion abnormally wide lid opening. [https://orcid.org/0000-0002-0736-9199, PMID:15249382, PMID:15530943, PMID:24719364]
Exact source: HP:0012905

Members (19):
- CTNND1 (catenin delta 1)
- TGM1 (transglutaminase 1)
- SULT2B1 (sulfotransferase family 2B member 1)
- ACTG1 (actin gamma 1)
- CYP4F22 (cytochrome P450 family 4 subfamily F member 22)
- DLX4 (distal-less homeobox 4)
- ABCA12 (ATP binding cassette subfamily A member 12)
- SDR9C7 (short chain dehydrogenase/reductase family 9C member 7)
- DVL3 (dishevelled segment polarity protein 3)
- ASPRV1 (aspartic peptidase retroviral like 1)
- FZD2 (frizzled class receptor 2)
- ALOX12B (arachidonate 12-lipoxygenase, 12R type)
- NIPAL4 (NIPA like domain containing 4)
- WNT5A (Wnt family member 5A)
- ACTB (actin beta)
- CDH1 (cadherin 1)
- ALOXE3 (arachidonate epidermal lipoxygenase 3)
- LIPN (lipase family member N)
- DVL1 (dishevelled segment polarity protein 1)
